GO term: protein phosphatase activator activity
Species: Canis lupus familiaris
Database: Gene Ontology annotations
Description: Binds to and increases the activity of a protein phosphatase.
Identifier: GO:0072542
Parent terms: is a phosphatase activator activity; is a protein phosphatase regulator activity
Child terms with annotated genes: protein tyrosine phosphatase activator activity (2)
Aspect: molecular function
Evidence codes: IBA biological aspect of ancestor; IEA electronic annotation

Genes annotated directly (1):
- PPP2R5A (protein phosphatase 2 regulatory subunit B'alpha): contributes to, IEA | enables, IBA; IEA

Genes annotated directly: enables, IEA (8):
- VRK3 (VRK serine/threonine kinase 3)
- GNA12 (G protein subunit alpha 12)
- B3GAT3 (beta-1,3-glucuronyltransferase 3)
- AMBRA1 (autophagy and beclin 1 regulator 1)
- PPP2R5E (protein phosphatase 2 regulatory subunit B'epsilon)
- PHACTR4 (phosphatase and actin regulator 4)
- PPP1R15A (protein phosphatase 1 regulatory subunit 15A)
- PPP2R5B (protein phosphatase 2 regulatory subunit B'beta)

Genes annotated directly: enables, IBA; IEA (5):
- LOC491791 (serine/threonine-protein phosphatase 4 regulatory subunit 3B-like)
- PPP2R5C (protein phosphatase 2 regulatory subunit B'gamma)
- PPP2R5D (protein phosphatase 2 regulatory subunit B'delta)
- PPP4R3A (protein phosphatase 4 regulatory subunit 3A)
- PPP4R3B (protein phosphatase 4 regulatory subunit 3B)

Further genes annotated to more specific terms (2):
- IGFBP3 (insulin like growth factor binding protein 3)
- PTPA (protein phosphatase 2 phosphatase activator)
